microRNA set: GUCAUAC
Species: Mus musculus
Database: miEAA, miRBase Seed family mature

microRNAs (1):
- mmu-miR-485-3p
